# Ovarian_Mok09_200Genes

Organism: Homo sapiens
Source: GeneSigDB
Tissue: Ovarian
Study organism: Human
Platform: affy_U133Plus2
Source paper: PMID 19962670, TableS21

SuppTable 2. Two-Hundred Probe Set Classifier Resulting from Prediction Analysis of Gene Expression Profiles of 53 Patients with Advanced Stage Papillary Serous Adenocarcinomas of the Ovary

Genes (143):
- A2ML1 (alpha-2-macroglobulin like 1)
- AC010859.1
- ACKR4 (atypical chemokine receptor 4)
- ACLY (ATP citrate lyase)
- ADAM12 (ADAM metallopeptidase domain 12)
- ADGRL4 (adhesion G protein-coupled receptor L4)
- ADH1B (alcohol dehydrogenase 1B (class I), beta polypeptide)
- ANGPT2 (angiopoietin 2)
- ANGPTL2 (angiopoietin like 2)
- ATE1 (arginyltransferase 1)
- B4GALT4 (beta-1,4-galactosyltransferase 4)
- BACH1 (BTB domain and CNC homolog 1)
- BACH2 (BACH transcriptional regulator 2)
- BHLHE22 (basic helix-loop-helix family member e22)
- CA4 (carbonic anhydrase 4)
- CAMP (cathelicidin antimicrobial peptide)
- CDK1 (cyclin dependent kinase 1)
- CEP170P1 (centrosomal protein 170 pseudogene 1)
- CLDN18 (claudin 18)
- CLDN8 (claudin 8)
- COL23A1 (collagen type XXIII alpha 1 chain)
- CRYM (crystallin mu)
- CT47A2 (cancer/testis antigen family 47 member A2)
- CTBS (chitobiase)
- CYP1A1 (cytochrome P450 family 1 subfamily A member 1)
- DGKE (diacylglycerol kinase epsilon)
- DIO2 (iodothyronine deiodinase 2)
- DLC1 (DLC1 Rho GTPase activating protein)
- DSC2 (desmocollin 2)
- ENPEP (glutamyl aminopeptidase)
- ENPP1 (ectonucleotide pyrophosphatase/phosphodiesterase 1)
- ENPP4 (ectonucleotide pyrophosphatase/phosphodiesterase 4)
- ENSA (endosulfine alpha)
- FAM161A (FAM161 centrosomal protein A)
- FGB (fibrinogen beta chain)
- FGF18 (fibroblast growth factor 18)
- FGFR1OP2 (FGFR1 oncogene partner 2)
- FGFR2 (fibroblast growth factor receptor 2)
- FIBIN (fin bud initiation factor homolog)
- FKBP7 (FKBP prolyl isomerase 7)
- FLRT3 (fibronectin leucine rich transmembrane protein 3)
- GCLM (glutamate-cysteine ligase modifier subunit)
- GGTA1P
- GJC1 (gap junction protein gamma 1)
- GLI3 (GLI family zinc finger 3)
- GLYATL2 (glycine-N-acyltransferase like 2)
- GNB5 (G protein subunit beta 5)
- GNG12 (G protein subunit gamma 12)
- GOLT1B (golgi transport 1B)
- GPR22 (G protein-coupled receptor 22)
- GREM1 (gremlin 1, DAN family BMP antagonist)
- GRM6 (glutamate metabotropic receptor 6)
- GUCY1A1 (guanylate cyclase 1 soluble subunit alpha 1)
- HACD2 (3-hydroxyacyl-CoA dehydratase 2)
- HMGA2 (high mobility group AT-hook 2)
- HSD11B2 (hydroxysteroid 11-beta dehydrogenase 2)
- HSD17B6 (hydroxysteroid 17-beta dehydrogenase 6)
- IL1R2 (interleukin 1 receptor type 2)
- ISM1 (isthmin 1)
- ITSN1 (intersectin 1)
- JAM2 (junctional adhesion molecule 2)
- KCNG1 (potassium voltage-gated channel modifier subfamily G member 1)
- KIAA1755 (KIAA1755)
- KIAA1958 (KIAA1958)
- KLB (klotho beta)
- KLHDC3 (kelch domain containing 3)
- KRTAP4-1 (keratin associated protein 4-1)
- LAYN (layilin)
- LLGL1 (LLGL scribble cell polarity complex component 1)
- LMAN1 (lectin, mannose binding 1)
- MAP1B (microtubule associated protein 1B)
- MED21 (mediator complex subunit 21)
- MEGF10 (multiple EGF like domains 10)
- MFAP5 (microfibril associated protein 5)
- MMP12 (matrix metallopeptidase 12)
- MMP13 (matrix metallopeptidase 13)
- MOB1A (MOB kinase activator 1A)
- MSX2 (msh homeobox 2)
- MYO1B (myosin IB)
- NAP1L4 (nucleosome assembly protein 1 like 4)
- NASP (nuclear autoantigenic sperm protein)
- NEDD9 (neural precursor cell expressed, developmentally down-regulated 9)
- NFYA (nuclear transcription factor Y subunit alpha)
- NKIRAS2 (NFKB inhibitor interacting Ras like 2)
- NREP (neuronal regeneration related protein)
- NSD2 (nuclear receptor binding SET domain protein 2)
- NSMCE4A (NSE4A component of SMC5/6 complex)
- NTAN1 (N-terminal asparagine amidase)
- OLFML2B (olfactomedin like 2B)
- PDE7B (phosphodiesterase 7B)
- PHYHIPL (phytanoyl-CoA 2-hydroxylase interacting protein like)
- PI15 (peptidase inhibitor 15)
- PIAS3 (protein inhibitor of activated STAT 3)
- PIGR (polymeric immunoglobulin receptor)
- PKIA (cAMP-dependent protein kinase inhibitor alpha)
- PLXDC1 (plexin domain containing 1)
- PPFIBP1 (PPFIB scaffold protein 1)
- PPIC (peptidylprolyl isomerase C)
- PRICKLE1 (prickle planar cell polarity protein 1)
- PTPRD (protein tyrosine phosphatase receptor type D)
- RBM22 (RNA binding motif protein 22)
- RECQL (RecQ like helicase)
- REEP2 (receptor accessory protein 2)
- RELL2 (RELT like 2)
- RORA (RAR related orphan receptor A)
- RP11-472K22.1
- RP11-576E20.1
- RP11-706O15.7
- RP5-942I16.1
- SARDH (sarcosine dehydrogenase)
- SEC63 (SEC63 protein translocation regulator)
- SFTA2 (surfactant associated 2)
- SFTPD (surfactant protein D)
- SHOX2 (SHOX homeobox 2)
- SIM2 (SIM bHLH transcription factor 2)
- SLC25A17 (solute carrier family 25 member 17)
- SLC8A1 (solute carrier family 8 member A1)
- STC2 (stanniocalcin 2)
- STX8 (syntaxin 8)
- SV2C (synaptic vesicle glycoprotein 2C)
- SYTL2 (synaptotagmin like 2)
- TFCP2L1 (transcription factor CP2 like 1)
- TMEM132B (transmembrane protein 132B)
- TMEM258 (transmembrane protein 258)
- TNFAIP6 (TNF alpha induced protein 6)
- TNFRSF13C (TNF receptor superfamily member 13C)
- TOP3A (DNA topoisomerase III alpha)
- TPTE (transmembrane phosphatase with tensin homology)
- TRA2B (transformer 2 beta homolog)
- TRIM10 (tripartite motif containing 10)
- TSSK1B (testis specific serine kinase 1B)
- TTYH3 (tweety family member 3)
- TWIST1 (twist family bHLH transcription factor 1)
- TWIST2 (twist family bHLH transcription factor 2)
- UBE2QL1 (ubiquitin conjugating enzyme E2 QL1)
- VASH2 (vasohibin 2)
- VPS25 (vacuolar protein sorting 25 homolog)
- WDR11 (WD repeat domain 11)
- WDR17 (WD repeat domain 17)
- ZNF114 (zinc finger protein 114)
- ZNF248 (zinc finger protein 248)
- ZNF451 (zinc finger protein 451)
- ZNF469 (zinc finger protein 469)
